BZW2
Homo sapiens, Enrichr library BioPlex 2017

Set type: proteins that physically interact with the named protein or belong to its complex
Resource: http://bioplex.hms.harvard.edu/

Genes (23):
ENDOD1, STX12, MRS2, SCCPDH, OMA1, EXOG, BZW1, NXT1, RRAS, NT5C3A, PACC1, ZFPL1, GYPB, TMEM43, LYPD3, VIPR2, MUL1, NRAS, CD68, CANT1, MAVS, TVP23C, SLC27A2
